Gene set: GOBP_CELL_ADHESION_MEDIATED_BY_INTEGRIN
Species: Mus musculus
Database: MSigDB 2026.2.Mm, GO biological process
Description: cell adhesion mediated by integrin
Exact source: GO:0033627

Members (88):
Crkl, Adam17, Itgbl1, Ccl5, Itga2b, Lyn, Vcam1, Efna1, Itgb4, Itgb8, Itgb1, P2ry12, Fyb2, Dpp4, Syk, Cib1, Cd3e, Itga2, Itgad, Cd24a, Tcam1, Itgb2, Tgfb2, Icam2, Icam1,
Itgam, Ada, Ccl21a, Piezo1, Plpp3, Itgb3, Adam9, Ccn3, Epha2, Rac3, Itgav, Lif, Itgal, Plau, Itga11, Hrg, Podxl, Cxcl13, Icam4, Sned1, Fermt3, Nckap1l, Wnk1, Itgb6, Itgb2l,
Serpine1, Tesc, Epha8, Itgb7, Ift74, Ptpn6, Nexmif, Ptk2, Snai2, Jam3, Itga5, Mmrn1, Fermt1, Swap70, Ptpn11, Acer2, Ext1, Foxc2, L1cam, Itgax, Npnt, Fbn1, Itgb1bp1, Emilin1, Muc1,
Lpxn, Cyp1b1, Vtn, Ret, Crk, Itgb5, Itga6, Skap1, Ccl21b, Itga4, Mmrn2, Icam5, Col16a1
